# CST3

Organism: Homo sapiens
Source: miEAA, miRTarBase mature

microRNAs (13):
hsa-miR-26b-5p hsa-miR-6809-3p hsa-miR-130b-5p hsa-miR-148a-5p hsa-miR-4762-3p hsa-miR-4753-3p hsa-miR-4768-5p hsa-miR-335-5p hsa-miR-6817-3p hsa-miR-4303 hsa-miR-7110-3p hsa-miR-6873-3p hsa-miR-6833-3p
